Organism: Homo sapiens
Source: Harmonizome dataset HPO Gene-Disease Associations
Set type: phenotype
Association: gene-phenotype associations by mapping disease genes to disease phenotypes
Measurement: association by data aggregation

Genes (10):
GMPPA, SETBP1, FGFR3, PAX1, AAAS, DST, ELP1, FGFR2, FGF10, SOX10

Set: alacrima
Absence of tear secretion. (Human Phenotype Ontology, HP_0000522)
Link: http://compbio.charite.de/hpoweb/showterm?id=HP:0000522
